Organism: Gallus gallus
Source: Gene Ontology annotations
Aspect: molecular function
Evidence codes: IEA electronic annotation

Genes annotated directly (3):
- KMT5A (lysine methyltransferase 5A): enables, IEA
- KMT5B (lysine methyltransferase 5B): enables, IEA
- PRDM6 (PR/SET domain 6): enables, IEA

GO term: histone H4K20 monomethyltransferase activity
Catalysis of the reaction: L-lysyl20-[histone H4] + S-adenosyl-L-methionine = H+ + N6-methyl-L-lysyl20-[histone H4] + S-adenosyl-L-homocysteine. This reaction is the addition of a methyl group to the unmethylated lysine residue at position 20 of histone H4, producing histone H4K20me.
Identifier: GO:0140944
Synonyms: histone H4K20 monomethylation; histone lysine N-monomethyltransferase activity (H4-K20 specific)
Parent terms: is a histone H4K20 methyltransferase activity
